Organism: Mus musculus
Source: DoRothEA, low-confidence levels D and E
Confidence scale: A (highest, curated) to E (lowest, predicted from motifs or co-expression)

Confidence E, positive mode of regulation (195):
2200002D01Rik, Abhd12b, Abhd17a, Acsf2, Agrn, Aloxe3, Als2cl, Ano8, Ano9, Anxa8, Ap1g2, Aqp1, Arhgef16, Arhgef4, Arhgef5, Arrdc1, B3galt4, Baiap2l2, Barx2, Bcl7c, Bgn, Bicdl1, Bicdl2, Bnipl, Brat1,
Brsk1, Bspry, Camsap3, Caskin1, Cc2d1a, Ccdc120, Ccdc85b, Cgn, Clic3, Clic4, Clmb, Cltb, Cnnm4, Col9a2, Cst6, Cux2, Cxadr, Cyp3a11, Cyp3a13, Cyp3a16, Cyp3a25, Cyp3a41a, Cyp3a41b, Cyp3a44, Cyp3a57,
Cyp3a59, Cysrt1, Dbndd1, Degs2, Dgka, Dgkz, Dmkn, Dok4, Dusp15, Elmo3, Eml2, Ephx3, Eps8l1, Eps8l2, Erbb2, Erich5, Espn, Eva1b, Fam110a, Fam167a, Fank1, Fbxl16, Fbxo2, Fcho1, Fchsd1,
Fgf22, Fndc10, Foxo6, Gak, Gjb3, Grb7, Hook2, Hsbp1l1, Ier5l, Igsf9, Il17re, Il20ra, Il22ra1, Inava, Ip6k2, Kifc2, Klc3, Klk11, Klk5, Krt18, Lmntd2, Lmtk3, Lpcat4, Lrrc56, Magix,
Mapk15, Marchf4, Mdfi, Mief2, Misp3, Mnmip1, Mospd3, Mrc2, Mst1r, Mycl, Myl6b, Mzt2, Ngef, Nhsl3, Noxa1, Nr2f6, Ntf5, P4htm, Pafah1b3, Pak4, Panx2, Paqr7, Pcsk9, Pdlim2, Phldb3,
Pip5kl1, Plekha7, Plekhj1, Pllp, Plxna3, Ppp1r13l, Prdx5, Prkcz, Prr15, Prrt3, Prss12, Prxl2b, Ptk7, Pwwp2b, Rab11fip4, Rab17, Rab26, Rabep2, Rad9a, Rasal1, Rassf7, Rdh13, Recql4, Recql5, Ripk4,
Rnf208, Rogdi, Rps6ka1, Rtn4r, Sbf1, Sema4g, Serinc2, Sez6l2, Sh3gl1, Sh3glb2, Slc16a11, Slc16a5, Slc22a17, Smpd3, Snrnp25, Sord, Spib, Sptbn2, Ssr4, Stap2, Stard10, Sytl1, Tbc1d22a, Tgfb1, Tmem132e,
Tmem134, Tmem219, Tmem54, Tmem63b, Tmem98, Traf4, Trex2, Tstd1, Ttc22, Ttc9, Unc5b, Usp43, Vill, Wnt7b, Ydjc, Ypel3, Zfp296, Zfp821, Zfpm1, Znrf1

Transcription factor: Npas1 (neuronal PAS domain protein 1)
